aggresome assembly
Saccharomyces cerevisiae S288C, Gene Ontology annotations

The aggregation, arrangement and bonding together of a set of components to form an aggresome; requires the microtubule cytoskeleton and dynein.

Identifier: GO:0070842
Parent terms: is a inclusion body assembly
Aspect: biological process
Evidence codes: IMP mutant phenotype

Genes annotated directly (1):
- BMH1 (14-3-3 family protein BMH1): involved in, IMP PMID:23843611
